# Chylous ascites

Organism: Homo sapiens
Source: Enrichr library Rare Diseases AutoRIF Gene Lists
Set type: genes associated with a disease
Resource: https://amp.pharm.mssm.edu/geneshot/

Genes (92):
ADA, ALB, ALPI, ANGPT1, ANGPTL4, APOB, APP, BAD, BCR, C3, C7, CAD, CASKIN1, CAST, CCBE1, CD19, CD22, CD34, CD38, CD4, CD44, CD5, CD79A, CDX2, CEACAM5,
CEL, CHIA, COIL, CPE, EGF, EGFR, ERAS, FAP, FAS, FAU, FGFR3, FLT4, GALE, GAN, GLMN, GPI, HARS1, HEYL, HLA-DRA, HP, HRAS, HSD17B4, IL11, ITCH, ITGAM,
KY, LAT, LPL, LYVE1, MAL, MAP4K4, MARCO, MARS1, MOK, MSN, MTOR, MYC, NMS, NODAL, NTM, NUCLEOLIN, PAM, PCNA, PIK3CB, PIK3R1, PKD1, PKD2, PKHD1, POLE, PTS,
RAB26, RASA1, RELA, RHO, SACS, SELENOK, SELL, STRADA, TG, TRAF7, TSC1, TSC2, TTF1, UBC, VEGFC, VEGFD, VIP
